Phenotype: abnormal supraoccipital bone morphology
Species: Mus musculus
Database: Mouse Genome Informatics, Mammalian Phenotype annotations of single-gene genotypes
Description: any structural anomaly of the bone on the dorsal side of the great foramen of the skull, usually forming a part of the occipital in the adult, but distinct in the young
Identifier: MP:0000078
Parent terms: is a abnormal occipital bone morphology
Child terms with annotated genes: absent supraoccipital bone (10); small supraoccipital bone (10); broad supraoccipital bone (1)

Genes whose perturbation gives this phenotype (12):
- Foxc2 (forkhead box C2): Foxc2<tm1Miu>/Foxc2<tm1Miu> PMID:9409679
- Mks1 (MKS transition zone complex subunit 1): Mks1<krc>/Mks1<krc> PMID:19776033
- Mn1 (Mn1 proto-oncogene, transcriptional regulator): Mn1<tm1Ecz>/Mn1<tm1Ecz> PMID:15870292
- Nkx3-2 (NK3 homeobox 2): Nkx3-2<tm1Tno>/Nkx3-2<tm1Tno> PMID:10886375
- Pcgf2 (polycomb group ring finger 2): Pcgf2<tm1Hko>/Pcgf2<tm1Hko> PMID:8625838
- Pign (phosphatidylinositol glycan anchor biosynthesis, class N): Pign<m1Nisw>/Pign<m1Nisw> PMID:23213481
- Runx2 (runt related transcription factor 2): Runx2<tm1Kish>/Runx2<+> PMID:9182763
- Sp3 (trans-acting transcription factor 3): Sp3<tm1Sus>/Sp3<tm1Sus> PMID:11472836
- Sp8 (trans-acting transcription factor 8): Sp8<tm1Smb>/Sp8<tm1Smb> PMID:23872235
- Tbx15 (T-box 15): Tbx15<tm1Akis>/Tbx15<tm1Akis> PMID:15652702
- Tcf15 (transcription factor 15): Tcf15<tm1Eno>/Tcf15<tm1Eno> PMID:8955271
- Wnt9a (WNT family member 9A): Wnt9a<tm1.1Chha>/Wnt9a<tm1.1Chha> PMID:16818445; Wnt9a<tm2Chha>/Wnt9a<tm2Chha> PMID:16818445

Further genes annotated to more specific terms (18):
- Alx1 (ALX homeobox 1)
- Apaf1 (apoptotic peptidase activating factor 1)
- Bmper (BMP-binding endothelial regulator)
- Cdx1 (caudal type homeobox 1)
- Dlx5 (distal-less homeobox 5)
- Dmrt2 (doublesex and mab-3 related transcription factor 2)
- Gbx2 (gastrulation brain homeobox 2)
- Gtf2ird1 (general transcription factor II I repeat domain-containing 1)
- Hhat (hedgehog acyltransferase)
- Lmx1b (LIM homeobox transcription factor 1 beta)
- Msx2 (msh homeobox 2)
- Npr2 (natriuretic peptide receptor 2)
- Prrx1 (paired related homeobox 1)
- Psip1 (PC4 and SFRS1 interacting protein 1)
- Scube1 (signal peptide, CUB domain, EGF-like 1)
- Spry2 (sprouty RTK signaling antagonist 2)
- Tbx1 (T-box 1)
- Wdr19 (WD repeat domain 19)
